Organism: Rattus norvegicus
Source: Gene Ontology annotations
Aspect: biological process
Evidence codes: IEA electronic annotation; ISO sequence orthology; ISS sequence or structural similarity

Genes annotated directly (5):
- Batf (basic leucine zipper ATF-like transcription factor): involved in, ISS; IEA; ISO
- Entpd7 (ectonucleoside triphosphate diphosphohydrolase 7): involved in, IEA; ISO
- Nfkbiz (NFKB inhibitor zeta): involved in, IEA; ISO
- Rora (RAR-related orphan receptor A): involved in, ISO
- Rorc (RAR-related orphan receptor C): acts upstream of or within, ISO | involved in, ISO

Further genes annotated to more specific terms (7):
- Il6 (interleukin 6)
- Il6r (interleukin 6 receptor)
- Irf4 (interferon regulatory factor 4)
- Ly9 (lymphocyte antigen 9)
- Otud5 (OTU deubiquitinase 5)
- Slamf6 (SLAM family member 6)
- Stat3 (signal transducer and activator of transcription 3)

GO term: T-helper 17 cell differentiation
The process in which a relatively unspecialized T cell acquires the specialized features of a T-helper 17 (Th17) cell. A Th17 cell is a CD4-positive, alpha-beta T cell with the phenotype RORgamma-t-positive that produces IL-17.
Identifier: GO:0072539
Parent terms: is a alpha-beta T cell activation involved in immune response; is a T cell differentiation involved in immune response; is a T-helper cell differentiation; part of T-helper 17 type immune response
Child terms with annotated genes: T-helper 17 cell lineage commitment (8)
